Gene set: cholangiocyte
Species: Homo sapiens
Database: Harmonizome dataset TISSUES Text-mining Tissue Protein Expression Evidence Scores
Description: The epithelial cell that lines the bile ducts; Biliary epithelial cells or cholangiocytes line a complex tree-like 3-dimensional network of conduits within the liver that form the biliary tract. (BRENDA Tissue and Enzyme Source Ontology, BTO_0003164)
Set type: tissue
Association: protein-tissue associations from automated text-mining of biomedical literature
Measurement: association by text-mining

Genes (240):
SCTR, KRT19, SLC10A2, KRT7, PRKCSH, ABCB4, CFTR, PKHD1, GPBAR1, AQP1, SLC10A1, PPFIBP2, ABCC3, SEC63, PCNA, ONECUT1, NR1H4, SLC4A2, FOXL1, HNF1B, ABCB11, EPCAM, AQP8, PROM1, ABCC2,
AFP, GCFC2, ATP8B1, IGDCC4, GRHL2, SLC51B, PKD1, IL6, S100A4, CLDN7, VEGFA, BUD23, ALB, NOTCH2NLA, NOTCH2, SOX9, ADCY8, NPS, ADCY6, NISCH, PKD2, NOTCH1, MUC1, MIR95, PROX1,
FABP6, SLC51A, HRH4, SSTR2, ADCY2, HNF4A, CDH1, SLCO4A1, SST, VEGFC, SLCO1C1, ABAT, AGR3, CDC25A, PRLR, AGRN, AKT1, TRPV4, TGFB1, GABRP, HES1, STAT3, JAG1, CDH22, HNF1A,
SULT1E1, MSR1, AANAT, IL12A, SSTR5, CLDN1, GPC6, CD34, SLC4A4, TLR4, AGR2, IFNLR1, ALPG, ALPL, ALPP, NHERF1, MAB21L2, SSTR1, MIR98, NPNT, AQP12A, CFC1, SOX17, P2RY2, ITGB4,
CTSF, IL12RB2, CASP3, IL10RB, MET, GLP1R, CYP8B1, MAPK3, CD40, CSRP2, SND1, KRT20, IGF1R, WNT3A, SSTR3, COL9A3, COL8A1, BAX, ABCC4, TBX3, PTGS2, EPHA8, FOXA2, KLB, ITGA6,
GGT2P, IGKV3-20, GRP, ADH6, FKBP7, FKBP9, AOPEP, LAMB1, KRT18, ESR2, FKBP6, PSMD10, RIPK4, TGFBR2, TNFRSF12A, HDAC6, DLK1, GGT1, TNFSF10, FKBP3, LAMB2, IGF1, NR5A2, SHANK1, HRH3,
PDSS1, SLC5A1, CXCR6, TNF, NR0B2, KRT8, IKBKG, AQP4, TYRO3, CYP7A1, PTCH1, AQP6, SERPINA3, P2RX4, PSMC6, CDKN2A, RIPK3, SLCO1A2, SLC9A2, SLC9A9, HLX, MIR93, CXCL16, ANXA5, RAB25,
HMX1, CD40LG, SHANK2, CAMK2B, MAML1, FKBP10, CRY1, MAP3K8, LRG1, MTNR1A, IFT88, RBX1, FOXA3, CYP3A7, NID2, EGFR, STIP1, SRC, CCND1, SRY, FGFR4, CYP2R1, SLC9A5, THY1, RAPGEF4,
ESR1, SLC9A6, CLOCK, RDX, DPP4, TECR, CD163, NPY1R, MYD88, MESP1, CITED1, SHANK3, LGR5, GPR55, GCG, FKBP2, GPC3, STYK1, SLC34A2, AQP5, LAMA5, CEBPB, NFIB, CPS1, NFIA,
SLC25A16, SYNM, MSN, PRKN, CLDN4, CASP8, SH2D3A, MDK, TP53, TJP1, EPHA5, BCL2L1, AQP3, NCAM1, JUN
